microRNA set: negative regulation of heart looping (GO:1901208)
Species: Mus musculus
Database: miEAA, GO Annotations indirect mature

microRNAs (2):
mmu-miR-466l-3p, mmu-miR-686
